Disease: Kilquist Syndrome
Species: Homo sapiens
Database: Rat Genome Database disease ontology annotations
Description: An autosomal recessive multisystem disorder characterized by neurologic, gastrointestinal, and secretory dysfunction. Affected individuals present at birth with hypotonia, feeding difficulties, mild dysmorphic features, and sensorineural hearing loss. (OMIM)
Identifier: DOID:9006128
Synonyms: KILQS
Parent terms: is a sensorineural hearing loss; is a syndrome; is a gastrointestinal system disease; is a Muscle Hypotonia
Evidence codes: IAGP association of genotype and phenotype

Genes annotated directly (1):
- SLC12A2 (solute carrier family 12 member 2): IAGP from ClinVar; IAGP from OMIM; IAGP from ClinVar PMID:25741868
